GO term: peptidase complex
Species: Schizosaccharomyces pombe
Database: Gene Ontology annotations
Description: A protein complex which is capable of peptidase activity.
Identifier: GO:1905368
Synonyms: protease complex
Parent terms: is a catalytic complex
Child terms with annotated genes: SAGA complex (19); m-AAA complex (1); serine-type peptidase complex (6); endopeptidase complex (55); Ubp3-Bre5 deubiquitination complex (1)
Aspect: cellular component
Evidence codes: IEA electronic annotation

Genes annotated directly (1):
- taf12 (SAGA complex/transcription factor TFIID complex subunit A Taf12): part of, IEA

Further genes annotated to more specific terms (75):
ada2, cut1, cut2, dss1, ecm29, gaa1, gab1, gcn5, gpi16, gpi17, gpi8, hfi1, mas2, mmp1, mmp2, mts4, nas2, ngg1, nxt3, pam1, pre1, pre10, pre3, pre4, pre5,
pre6, pre8, pre9, pts1, pup1, pup2, pup3, qcr1, rpn10, rpn11, rpn12, rpn1301, rpn1302, rpn2, rpn3, rpn501, rpn502, rpn6, rpn7, rpn8, rpn9, rpt1, rpt2, rpt3, rpt4,
rpt5, rpt6, scl1, sec11, sgf11, sgf29, sgf73, spc1, spc2, spc3, spt20, spt3, spt7, spt8, sus1, taf10, taf5, taf6, taf9, tra1, ubp6, ubp8, uch1, uch2, yta12
